Organism: Xenopus tropicalis
Source: Gene Ontology annotations
Aspect: biological process
Evidence codes: IEA electronic annotation; ISS sequence or structural similarity

Genes annotated directly (1):
- ube2s (ubiquitin conjugating enzyme E2 S): acts upstream of or within, ISS; IEA

Genes annotated directly: acts upstream of or within, ISS (5):
chmp7 chmp2a spast ppp2r2d chmp4b

GO term: exit from mitosis
The cell cycle transition where a cell leaves M phase and enters a new G1 phase. M phase is the part of the mitotic cell cycle during which mitosis and cytokinesis take place.
Identifier: GO:0010458
Synonyms: exit from mitotic division; mitotic exit
Parent terms: is a mitotic cell cycle phase transition; part of mitotic nuclear division
